Set: hunger
Species: Homo sapiens
Database: Harmonizome dataset GeneRIF Biological Term Annotations
Set type: biological term
Association: gene-biological term associations from literature-supported statements describing functions of genes
Measurement: association by literature curation

Genes (11):
- CCK (cholecystokinin)
- FTO (FTO alpha-ketoglutarate dependent dioxygenase)
- GCG (glucagon)
- GHRL (ghrelin and obestatin prepropeptide)
- GNB3 (G protein subunit beta 3)
- INS (insulin)
- LEP (leptin)
- MC4R (melanocortin 4 receptor)
- NPY (neuropeptide Y)
- OR7D4 (olfactory receptor family 7 subfamily D member 4)
- PYY (peptide YY)
